MIR16-1 (Homo sapiens): relations recorded in curated interaction databases

MIR16-1 interacts with AGO2 (BioGRID) [PMID 29955039]; APOBEC3B (BioGRID) [PMID 28431233]; ATF1 (BioGRID) [PMID 28431233]; C1QBP (BioGRID) [PMID 28431233]; CPSF7 (BioGRID) [PMID 28431233]; CRTAP (BioGRID) [PMID 28431233]; DARS1 (BioGRID) [PMID 28431233]; DDX1 (BioGRID) [PMID 28431233]; DDX21 (BioGRID) [PMID 28431233]; DDX3X (BioGRID) [PMID 28431233]; DHX36 (BioGRID) [PMID 28431233]; DHX37 (BioGRID) [PMID 28431233]; EIF2AK2 (BioGRID) [PMID 28431233]; ELAVL1 (BioGRID) [PMID 22049153]; EPRS1 (BioGRID) [PMID 28431233]; ERAL1 (BioGRID) [PMID 28431233]; FAM98A (BioGRID) [PMID 28431233]; FAM98B (BioGRID) [PMID 28431233]; FUS (BioGRID) [PMID 28431233]; G3BP2 (BioGRID) [PMID 28431233]; HNRNPA0 (BioGRID) [PMID 28431233]; HNRNPA1 (BioGRID) [PMID 28431233]; HNRNPA2B1 (BioGRID) [PMID 28431233]; HNRNPA3 (BioGRID) [PMID 28431233]; HNRNPF (BioGRID) [PMID 28431233].
MIR16-1 interacts with HNRNPH1 (BioGRID) [PMID 28431233]; HNRNPH2 (BioGRID) [PMID 28431233]; HNRNPH3 (BioGRID) [PMID 28431233]; HNRNPK (BioGRID) [PMID 28431233]; HNRNPL (BioGRID) [PMID 28431233]; HNRNPM (BioGRID) [PMID 28431233]; HNRNPR (BioGRID) [PMID 28431233]; IARS1 (BioGRID) [PMID 28431233]; IGF2BP1 (BioGRID) [PMID 28431233]; IGF2BP2 (BioGRID) [PMID 28431233]; IGF2BP3 (BioGRID) [PMID 28431233]; KNOP1 (BioGRID) [PMID 28431233]; LARP7 (BioGRID) [PMID 28431233]; LIN28A (BioGRID) [PMID 28431233]; LRPPRC (BioGRID) [PMID 28431233]; MATR3 (BioGRID) [PMID 28431233]; MSI2 (BioGRID) [PMID 28431233]; NONO (BioGRID) [PMID 28431233]; NUDT21 (BioGRID) [PMID 28431233]; PDCD11 (BioGRID) [PMID 28431233]; PGAM5 (BioGRID) [PMID 28431233]; PRMT1 (BioGRID) [PMID 28431233]; PTBP1 (BioGRID) [PMID 28431233]; PTBP3 (BioGRID) [PMID 28431233]; PUF60 (BioGRID) [PMID 28431233].
MIR16-1 interacts with RARS1 (BioGRID) [PMID 28431233]; RBFOX2 (BioGRID) [PMID 28431233]; RBM14 (BioGRID) [PMID 28431233]; RBM14-RBM4 (BioGRID) [PMID 28431233]; RBM47 (BioGRID) [PMID 28431233]; RIGI (BioGRID) [PMID 32513696]; RTCA (BioGRID) [PMID 28431233]; RTCB (BioGRID) [PMID 28431233]; SF3B1 (BioGRID) [PMID 28431233]; SF3B2 (BioGRID) [PMID 28431233]; SF3B3 (BioGRID) [PMID 28431233]; SF3B4 (BioGRID) [PMID 28431233]; SFPQ (BioGRID) [PMID 28431233]; SUGP2 (BioGRID) [PMID 28431233]; SYNCRIP (BioGRID) [PMID 28431233]; TAF15 (BioGRID) [PMID 28431233]; TRA2A (BioGRID) [PMID 28431233]; TRA2B (BioGRID) [PMID 28431233]; UPF1 (BioGRID) [PMID 28431233]; USP36 (BioGRID) [PMID 28431233]; UTP20 (BioGRID) [PMID 28431233]; YBX1 (BioGRID) [PMID 28431233]; YBX2 (BioGRID) [PMID 28431233]; YBX3 (BioGRID) [PMID 28431233]; ZFP36 (BioGRID) [PMID 15766526].
MIR16-1 interacts with ZFR (BioGRID) [PMID 28431233]; ZNF346 (BioGRID) [PMID 28431233].